microRNA set: Tmem28
Species: Mus musculus
Database: miEAA, miRTarBase mature

microRNAs (2):
mmu-miR-15a-5p, mmu-miR-541-5p
